# PMC3229113-gmb-34-1-587-suppl1.pdf-7-MAP4K2 MAP4K2

Organism: Homo sapiens
Source: Enrichr library Rummagene kinases
Set type: gene sets mined from supplementary tables of open-access papers
Resource: https://rummagene.com/

Genes (47):
ABL1, ABL2, ALK, AXL, BUB1B-PAK6, CSK, DDR1, DDR2, MAP2K1, MAP2K2, MAP2K3, MAP2K4, MAP2K5, MAP2K6, MAP2K7, MAP3K14, MAP3K8, MAP4K1, MAP4K3, MAP4K5, MATK, MERTK, MINK1, MYO3A, MYO3B,
NRK, PAK1, PAK3, PAK4, PAK5, PAK6, PTK7, SLK, STK10, STK25, STK26, STK3, STK4, STRADA, STRADB, TAOK1, TAOK2, TAOK3, TNIK, TNK1, TNK2, TYRO3

Study: PMC3229113
